GO term: Lewy body
Species: Xenopus tropicalis
Database: Gene Ontology annotations
Description: Cytoplasmic, spherical inclusion commonly found in damaged neurons, and composed of abnormally phosphorylated, neurofilament proteins aggregated with ubiquitin and alpha-synuclein.
Identifier: GO:0097413
Parent terms: is a inclusion body
Aspect: cellular component
Evidence codes: ISS sequence or structural similarity

Genes annotated directly (1):
- arih1 (ariadne RBR E3 ubiquitin protein ligase 1): located in, ISS
